Gene list: Group I intron splicing (GO:0000372)
Species: Saccharomyces cerevisiae
Database: YeastEnrichr library GO Biological Process 2018
Set type: genes annotated to a Gene Ontology biological process

Genes (12):
- AI5_BETA (intron-encoded DNA endonuclease aI5 beta)
- BI3 (cytochrome b mRNA maturase bI3)
- BI4 (intron-encoded RNA maturase bI4)
- CBP2 (Cbp2p)
- MNE1 (Mne1p)
- MRS1 (Mrs1p)
- MSS116 (ATP-dependent RNA helicase)
- MSS18 (Mss18p)
- NAM2 (leucine--tRNA ligase NAM2)
- PET54 (Pet54p)
- Q0255 (maturase-like protein)
- SUV3 (ATP-dependent RNA helicase SUV3)
